Organism: Homo sapiens
Source: Enrichr library Rummagene transcription factors
Set type: gene sets mined from supplementary tables of open-access papers
Resource: https://rummagene.com/

Genes (34):
- CAST (calpastatin)
- RPL7 (ribosomal protein L7)
- ABLIM3 (actin binding LIM protein family member 3)
- XRCC3 (X-ray repair cross complementing 3)
- PCDHGB8P (protocadherin gamma subfamily B, 8 pseudogene)
- ZC3HAV1 (zinc finger CCCH-type containing, antiviral 1)
- SHOC1 (shortage in chiasmata 1)
- OSGEPL1 (O-sialoglycoprotein endopeptidase like 1)
- DEXI (Dexi homolog)
- HERC3 (HECT and RLD domain containing E3 ubiquitin protein ligase 3)
- SSR1 (signal sequence receptor subunit 1)
- GLS (glutaminase)
- GRK3 (G protein-coupled receptor kinase 3)
- RNF216 (ring finger protein 216)
- NXPE2 (neurexophilin and PC-esterase domain family member 2)
- EFNB1 (ephrin B1)
- SPATA2L (spermatogenesis associated 2 like)
- TOMM40 (translocase of outer mitochondrial membrane 40)
- DIPK1A (divergent protein kinase domain 1A)
- TRNAU1AP (tRNA selenocysteine 1 associated protein 1)
- NTN1 (netrin 1)
- IL13RA1 (interleukin 13 receptor subunit alpha 1)
- GEMIN7 (gem nuclear organelle associated protein 7)
- SEZ6L2 (seizure related 6 homolog like 2)
- WNT3 (Wnt family member 3)
- ZBTB43 (zinc finger and BTB domain containing 43)
- AS3MT (arsenite methyltransferase)
- PRKAG3 (protein kinase AMP-activated non-catalytic subunit gamma 3)
- STRA6 (signaling receptor and transporter of retinol STRA6)
- ELOVL6 (ELOVL fatty acid elongase 6)
- TSSC4 (tumor suppressing subtransferable candidate 4)
- GRK2 (G protein-coupled receptor kinase 2)
- INCENP (inner centromere protein)
- POLR3H (RNA polymerase III subunit H)

Gene set: PMC4523944-DataSheet1.PDF-12-ZNF497 ZNF497
Study: PMC4523944
